Organism: Homo sapiens
Source: Enrichr library Rare Diseases AutoRIF Gene Lists
Set type: genes associated with a disease
Resource: https://amp.pharm.mssm.edu/geneshot/

Genes (47):
HNF1B ACACA CD38 MEST STS PTER NF1 TFRC CPM HK1 APP SNRPN MOS CHIA CD5 INS C6 GFAP EWSR1 HEYL UBC RCAN1 GOT1 AQP11 GSR
REN LHX1 ATM SSB PGD SP2 MCC DMGDH CHL1 EYS TTK BHMT PIP BHMT2 AQP4 CHAT CD19 CBLN1 JMY BOLL SHOX ZNF423

Set: Trisomy 12 mosaicism
